Disease: congenital hypomyelinating neuropathy 2
Species: Mus musculus
Database: Alliance of Genome Resources disease annotations
Description: A congenital hypomyelinating neuropathy that has material basis in heterozygous mutation in the MPZ gene on chromosome 1q23.
Identifier: DOID:0070679
Synonyms: CHN2
Parent terms: is a autosomal dominant disease; is a congenital hypomyelinating neuropathy
Evidence codes: IEA electronic annotation; TAS traceable author statement

Associated genes (1):
- Mpz (myelin protein zero): implicated, TAS (Tg(Mpz)80.2Wra) PMID:10704451; TAS (Mpz<tm1.1Wra>) PMID:30239779 | implicated via orthology, IEA based on MPZ (Hsa)
